renal tubule development (GO:0061326)
Danio rerio, FishEnrichr library GO Biological Process GeneRIF

Set type: genes linked to the term through PubMed papers that mention both

Genes (10):
- cdc42 (cell division cycle 42)
- elmo1 (engulfment and cell motility 1 (ced-12 homolog, C. elegans))
- epcam (epithelial cell adhesion molecule)
- etv4 (ETS variant transcription factor 4)
- etv5a (ETS variant transcription factor 5a)
- fat1a (FAT atypical cadherin 1a)
- irx1b (iroquois homeobox 1b)
- mnx2b (motor neuron and pancreas homeobox 2b)
- rac1a (Rac family small GTPase 1a)
- vhl (von Hippel-Lindau tumor suppressor)
